abnormal genital system morphology
Homo sapiens, Harmonizome dataset GWASdb SNP-Phenotype Associations

A structural or developmental anomaly of any of the tissues involved in the genital system. (Human Phenotype Ontology, HP_0012243)

Link: http://jjwanglab.org/gwasdb/gwasdb2/gwasdb2/go_trait/HP:0012243
Set type: phenotype
Association: gene-phenotype associations by manual GWAS curation
Measurement: genetic association by data aggregation from genome-wide association and other genetic association studies

Genes (1250):
HLA-DRA, MCM8, KITLG, IL23R, TMEM150B, KLK3, LPP, UIMC1, ERBB3, STAT4, TERT, NOTCH4, TSBP1, DMRT1, HNF1B, THADA, TIPARP, ATG16L1, CLPTM1L, ZGPAT, BRSK1, MSMB, TNXB, ATF7IP, BLTP1,
FSHR, AOPEP, ITGAM, ZFAT, BAK1, HLA-F-AS1, PRRC2A, DENND1A, ITGA6, YAP1, HELQ, LRP1B, OTUD3, HMGA2, DGKK, ATXN2, LHCGR, FHIT, CSMD1, HLA-DPA1, GLIS3, KLKP1, BAG6, PRIM1, SLC45A3,
SYCP2L, TAP2, TNRC6B, MCCD1, CARINH, MAD1L1, RGS17, BTNL2, ZNF652, EEFSEC, PARD3B, SP140, CDK2, CACNA2D3, SGCD, EHMT2, CADM2, CLEC16A, RHBDL2, HLA-DMB, C2, NAA25, SOX5, CD58, NKX2-3,
KIAA1217, LIN28B, CDH13, ETS1, PTPRD, MST1, GRM7, GRIN2B, NSF, ZNF483, KCNMA1, CTSH, JAZF1, HLA-DQA2, TRAPPC9, NLRP11, BANK1, RMDN2, HLA-DQB2, PDLIM5, IL13, HLA-DRB4, EVI5, TAGAP, ASH2L,
ELMO1, ERBB4, CFB, SLC44A4, FARP2, DSCAML1, ACOXL, FERMT2, TLK1, RELN, BABAM1, MDGA2, TRAF1, TNFRSF1A, MAGI1, HAGLR, DAB1, IRF4, TNFSF14, AHI1, SMAD3, RXRG, NRG3, PRKG1, NCKAP5,
SKOR2, TNPO3, LACC1, TTC7A, IL7R, SRGAP1, PTGFRN, PUS10, TNIP1, SIDT1, POLG, HLA-DQA1, AFM, RBFOX1, TNFAIP3, GSDMB, CDKAL1, BRIP1, CCHCR1, HPGDS, CEP43, KCNN3, FRMD4A, MMEL1, LINC00336,
FNDC4, RFX6, INTS2, ITPR3, MLPH, SLC9A9, CDH4, PVT1, BET1L, BNC2, BACH2, RFWD3, CTIF, GRIK1, PRKN, CDKN2B-AS1, DOCK1, VCAN, ANKRD55, CD86, SIRPG, IL2RA, HLA-DMA, CCR6, CELSR1,
CD69, IFIH1, MDM4, CALCR, GLI2, CELA2A, MALRD1, PRKD2, CYP24A1, CRACD, SLC51A, CNNM3, CLSTN2, PHACTR2, CLPB, METTL1, CDSN, VWDE, NRG1, ARHGEF10, ZFAND4, FARP1, CNTNAP2, PSORS1C1, POU5F1,
CTLA4, EBF2, SMAD6, SLC14A2, PCDH9, APP, TDRD3, CCDC85A, KLHL32, PTPRJ, CPS1, CEP112, EYS, IFNLR1, CENPE, CBLB, SHROOM2, STAT3, NDFIP1, UNC13C, PKHD1, PTPN2, TNFSF15, PDE11A, TCF19,
PLEKHM1, KSR2, SKAP1, KIF1B, SLC30A7, FRMD5, SUPT3H, SLC24A3, MAP2, ARFGEF1, SHLD1, GALNT1, RYR2, AIG1, EGFR, VTI1A, RNF5, BRD2, TRIM8, NCOA5, DYSF, SPRED2, SLC22A3, HAPLN1, CACNA1C,
CHMP4C, RBMS3, EXO1, PPT2, CHST11, ANKFN1, TPK1, NRXN3, CHD9, ADAMTSL3, PXDNL, ZNF385D, CYP2C8, BMPR1B, ZMIZ1, CADM1, LMTK2, MCM3AP, STAT2, LOC100506459, SPMIP2, ITLN1, USP45, PAX2, SLX9,
LHPP, ALPK3, FGF12, LPA, RPS6KA2, KCNJ3, AOX2P, DEUP1, SDHAF3, SNTG1, PRR16, MCTP1, INAVA, AGAP2, HORMAD2, ATXN2L, TLL1, SBNO2, DHX16, ICOSLG, DCLK1, MEMO1, LINC00540, ARMC8, AGER,
SLIT3, LINC00578, WNT4, CD247, MALT1, TIMMDC1, CTNNA2, DNM3, PTPRM, SEZ6L, SRD5A3, EIF3E, C6orf89, ASS1, FBLN1, ESRRG, TFEC, COL13A1, NGEF, LDB2, ARHGEF3, ZBTB20, AGBL1, IGF2, CD6,
NPHS2, PPM1E, NEDD4L, TBC1D22A, SLC8A1, MACROD1, LIMCH1, GBA3, DOP1A, PHRF1, KIF13B, MAPK1, DKKL1, ZNF767P, SKAP2, HS6ST3, CDH12, ICOS, RNASEL, CRTC1, GREB1, HLA-DPB1, SCHIP1, PCDH15, SORCS1,
AKNAD1, SERPINB11, HS3ST4, GARIN1B, LOC339862, UMODL1, ABCC11, COL18A1, COL25A1, PXK, MED13, TGFBR3, WWOX, PLEK, GAB2, EHBP1, ARMC2, WHRN, ARHGAP31, ASTN2, ATP6V1E1, TMEM132D, LOC728755, LUZP2, SBF2,
UBE2W, ASPA, IQCJ, KCNB1, LAMA2, ELOVL6, NTM, CD40, ANKS1B, ROBO2, FAT4, GALNTL6, CCDC174, TMEM165, MACROD2, NKAIN3, LYN, SCUBE1, ITGB2, CFAP61, SAMD3, FAM111B, KLK2, KIF16B, PDZRN3,
MICOS10-NBL1, SPATA2, DCAF4, FAM163A, MPV17L2, CLIC5, NUP160, INSR, SPTBN1, LRP5L, KMO, SCN3A, CSPP1, MAN2B2, LINC01621, PADI3, CLECL1, CFAP299, CD226, SLIT1, CD38, FGF6, BEGAIN, ERC2, ENTREP2,
PELP1, SNAP25, ATXN1, IRAK3, NXPH1, MERTK, OSBPL1A, ABCC5, FRMD6, TRIM66, SGK1, SNCA, SEMA3E, TOX, ARHGAP15, CNTN5, CLOCK, TRMT9B, NLGN1, NKAIN2, PRKCB, C6orf15, ADAD1, BABAM2, E2F5,
PITX1, UBASH3A, ZBTB38, RBM6, CIMAP1B, BATF, SLC15A2, MLLT10, UCK2, NBEA, ZNF423, CTNNA3, MAGED1, CTNND2, GRID2, METAP1D, ZFP90, KLHDC8B, LOC100506047, SLC25A44, FTO, GRHL1, MLANA, ALK, IL17REL,
FGF10, MACIR, SCFD2, FAM107A, ITGA4, PRDM14, NUSAP1, KDM3B, PAK5, SASH1, MICAL3, LOXHD1, PHF21A, DOCK2, DSCAM, HLA-F, FOXP4, LDAH, RPS6KB1, KPNA3, ANKLE1, MANBA, CEP152, ZBTB46, AKT3,
KLK15, ANKRD44, HSPA1L, FGD6, CACHD1, WHR1, HARS1, IK, CTBP2, EPS15L1, GNA12, MGAT5, OLFM2, BANP, PALLD, FGD5, SKIC2, CTNNBL1, PNP, HCG22, HACE1, ADGRA2, ECE2, PRKRA, GLB1,
SRA1, RBFOX3, DCT, SPEF2, CYP19A1, LOC100294145, VEZT, NELFE, SPOCK1, PLCL1, SAE1, TEX14, NBAS, CLINT1, IRF8, BOLL, TLE4, AK5, ADAMTS19, SUMF1, PCDHA4, MSH5, SLX4, MPHOSPH9, UPF2,
ACKR1, MYNN, SNHG28, TMEM39A, MOB3B, AKAP6, MAPK4, PCDHA7, PCDHGA2, CLDN11, PDE3A, RORA, FLJ45872, PCDH11X, IL33, SYK, GPC5, VAV2, PVR, BAIAP2L1, KIF21B, GRB10, DNAH12, NPR3, RNASE9,
ZNF433, PDE1C, TACR3, ZNF385B, ROBO1, ZRANB1, TRIM31, ATRNL1, KANK1, ADD2, AKAP9, COQ10B, MUCL3, OR9Q1, TRAF3IP2-AS1, LINC01551, PDZRN4, ASAP1, EVC, CTDSPL, ANK2, B3GALNT1, LOC643623, IQCH, FLJ32955,
KIRREL3, LEKR1, TSEN2, CFTR, DNAJB11, APBB3, PIEZO2, ZNF607, CDK14, CALD1, SHISA9, ADGRL2, RFTN2, PCDHGA1, RAPGEF5, LOC63930, FCRL3, RPL5, RREB1, DYNC1H1, NRXN1, FLVCR2, MOG, PCDHA6, HTR4,
PCDHA1, CCDC178, ABLIM1, TRIM2, TMTC2, AGAP1, CHST12, PLCL2, ALPK2, TNC, EGFL6, ZNF280B, ANXA13, C1GALT1, CARMIL1, FHOD3, MKKS, RARS1, TIAM1, DMC1, TOGARAM2, PCSK5, SPATA16, ZFHX4, EPHA10,
SGIP1, LIPG, KIF13A, FAM124A, ZHX3, ANTXR1, F13B, USP10, YWHAG, APBA2, MET, RNF44, BIK, AXDND1, LILRB4, OPCML, TG, ADGRF2P, GTPBP1, PLEKHA7, FYCO1, ARHGAP35, PCDHA2, KPNB1, IL12A,
KAT2B, NKX2-1, LOC100506023, GPR75-ASB3, DTNB, ADAM12, LINC00189, POPDC3, SAMD12, POU2F3, SYNE1, PDE1A, DCC, LINGO2, DDX39B, AKAP13, IMMP2L, HSDL1, ABCC1, ESR1, TOP1, ETV6, ZC3HAV1, FLJ40288, CDH18,
PCDH7, CNTN4, DIPK1A, MYO16, DLGAP2, DAPP1, IL16, TRIM10, HDAC9, OGFRL1, FRMD8, SDCBP2, TRMT2A, SF3B1, NXN, CPED1, TTC23, PRDM5, TBC1D4, GALNT10, HSP90AA6P, CLDN14, POFUT3, RNF213, GIMAP8,
PCSK6, TNKS, ATG14, RYR1, PALS1, EFNA5, IQSEC3, DGKB, FN1, CCDC33, PPP2R2B, ITPR2, SMYD3, APBB1IP, MCTP2, CNDP2, LOC339975, METTL2A, SPINT1, MAP3K21, NTNG1, GPR149, CHN2, BSG, DERA,
DGKQ, MAN1B1, PRIM2, SUN2, DPPA2, SLC26A3, PKIA, HEMK1, SHROOM3, LOC146513, MAML3, ZMYND15, CYFIP1, GATC, DNMBP, ALDH1A2, FAM227B, TM7SF3, PLK3, EVA1A, HSD17B2, CD300A, TTYH1, RNF144B, DNAH6,
KBTBD12, CASZ1, GALNT14, LOC100507195, ITPR1, SHISAL2A, LMO7, GARIN2, NSD1, ZNF827, CASK, COL27A1, DAB2IP, CDK8, DYNC2H1, ENAM, UBASH3B, ABCC6, ALKBH6, ERG, LRRC4C, IRF2BP2, RAB3C, ANO2, PSORS1C2,
ANKRD26P3, PGR, GALNT17, BCAP29, MAP4K4, STX8, USH2A, MAGEB10, CLIP3, SUSD5, SLC6A3, GATA2, TNP2, PRICKLE1, KIF1A, FADS2, NOL8, PHACTR1, LOC388210, ST6GALNAC3, KIAA1671, CACNA2D1, CPVL, MUC22, CAPSL,
PTCHD1-AS, NCOR2, DSE, P3H2, SCARB1, CPE, ANGPT1, TOGARAM1, DAZAP1, SLC9C2, PTPRG, RERE, PTPRO, PAQR5, HMCN2, GPA33, VIT, PEX5L, RHD, CLCN6, ARHGEF12, SPOCK3, ADARB2, KCNIP1, MUC21,
AIFM2, SYN3, SP100, SECTM1, SNTA1, MCC, TMEM248, ZBTB7C, MYLK, CPNE4, CENPP, ZNF407, GPC6, LRRC41, BICC1, EGFLAM, EIF2B3, ARHGAP8, GTSF1, GDF3, AACS, RNF168, KCNQ1, FADS1, RNLS,
FMN2, CNBD1, SPON1, FAM13A, DPH6, RIN2, SPAG16, ADGRA3, ELAVL2, NAALADL2, FSTL5, ABLIM2, HERC2, FSTL4, TRIM26, EIF2S1, ASB3, TAFA5, PELI2, FOXP1, MRPL23, CCSER1, CAMTA1, NRDC, APOM,
PRLR, DNAAF4, CFAP43, NEGR1, EPHB2, A2ML1, DENND4B, PTPRS, SLC8B1, PTPRK, PLXNA2, PTCH2, CNTN6, TMEM87A, TMEM258, TSPAN15, PPA2, HTT, OSBP2, BRD1, HDAC4, TNIK, ALG8, NCF4, IL6,
EPHA6, SFSWAP, LOC158435, RPS6KA1, PLXDC2, ARHGAP17, PPP3CA, ILRUN, RPE65, MYRF, ZFP69, NMRAL2P, FXYD3, LOC339166, IRAG1, MTUS2, AP1S3, IL7, CLASP2, RAB3B, FGG, SFMBT2, DCP2, DLG2, MAST4,
SELENOW, PGLYRP3, SCARA5, HNRNPLL, GNAI1, NUDT3, RRP1B, PITPNM3, OSBPL5, RERG, GATAD2B, MIS18BP1, TNFSF10, ZFPM2, FGFR2, DOCK5, RGS7, ECM2, SLC39A1, PLPP3, CDH23, TFAP2D, PLEKHH2, LRP1, ARMC9,
GFI1, LNX1, KDM4C, DGKI, FRY, TSPAN16, TMEM222, IRAK2, GRIK4, CEP128, GIMAP1-GIMAP5, NOL10, NAV2, TENM4, CENPM, AGPAT1, PADI2, CHODL, WDR72, COL4A2, RSPO2, NPAS3, TTC4, BTNL8, DMPK,
GABRB1, AADACL3, GADL1, PLD5, C1QB, MTMR3, MRPL47, ARID1A, SMAD7, ANK1, SERINC5, INSC, SUSD3, NEK11, ST8SIA6, SEMA5A, SORBS2, MARCHF1, CADPS2, NDFIP2, FBXO32, MTHFR, USP8, TMEM183A, SPIDR,
MROH2A, SCLT1, RAI1, UST, SEZ6, GALNT13, SLX4IP, LOC100287010, MYO3B, LRRK1, MTUS1, ERN2, ADGRB3, LINC00687, ROBO4, RANBP1, UNC5B, PLA2G4C, RAD21, PUM2, ONECUT2, ICAM5, PTGER3, NOX4, PERP,
PXMP4, IL17RC, DLGAP1, ICAM3, ONECUT3, XRN1, BBS12, GSTO1, ZNRF1, RALYL, NRP1, ARHGAP10, RIIAD1, NFASC, PDZD2, CDH11, ZNF831, TTYH2, PDCL2, WNT3A, SRGAP3, SDK1, CHD2, FCHSD1, SH2D4B,
FNDC3B, IL12RB2, ACER1, IFT81, APAF1, RAB30, IKBIP, EPHA4, TMPRSS4, IL18, NDUFA11, VCL, GRIN3A, ABCA8, POU6F1, ZFYVE1, ZRANB2-DT, SH2D7, SLC2A5, BLOC1S5-TXNDC5, APBA1, CETN4P, TCF3, LRCH1, ABCB5,
NPAP1, GNAO1, KCNH1, TAFA1, ATP2A2, CPM, SACS, WRN, HEG1, NUP98, ARHGAP22, PCSK2, MRO, GPAT3, RPTOR, STYK1, MAPK14, WDR26, TMEM167A, GARNL3, ST3GAL4, NIN, AQP9, ARHGEF17, SLC35D4,
BAHCC1, HUNK, GBP3, TEAD1, NTRK2, ADAM23, SPPL2A, SNX27, PRIMPOL, SPAG17, PTCRA, CDC42SE1, CDYL2, PDGFD, RNF141, MXD1, NFIA, HDGFL3, CSMD2, TACC2, UBE2S, OPRD1, DAG1, DIAPH1, BMP6,
ATP8A2, MR1, KCTD16, CYB5B, IGF2R, FRYL, NELL2, ADAMTS12, PDE4D, SLC44A3, PAX8, FASTKD4, FOXN3, CACNG3, CDHR3, LOC440600, IFNAR2, FBLIM1, PRPF31, BTBD9, RUBCNL, MBD5, ATP8B4, LRRCC1, SERPINB9,
SCOC, TUBA8, SMAGP, MAP3K6, KIAA0825, KLRB1, ZDHHC14, RGS5, RAD9B, RPSAP52, FAM216A, GLI3, SEMA6D, CYYR1, MED12L, SCN9A, FYN, AUTS2, DROSHA, CAP2, OR51B5, TPRG1, FGF5, ESPNL, TTC12,
HEATR1, RIC1, INTS9, GPN1, SLC35F3, CAMK2A, LINC01630, GAS2, SERPINI1, CYP2B6, CUL5, PANX1, CS, MYOM2, BDNF-AS, CACNG2, ARK2C, DNHD1, SFXN1, DACH2, FMNL2, SND1, LOC145845, KCNMB4, PTPRT,
STK39, PEX1, ALDH1B1, TLR10, MGC27382, VWF, EGF, ASCC2, THSD4, RNF103-CHMP3, PKD1L1, TNFRSF10B, R3HDM1, DISC1, GPR158, UAP1, C5orf22, ADAMTS9, MYO5C, KCNG2, IL1RAPL1, TBX15, TMEM164, MLLT3, GLRA3
